microRNA set: SNRPA
Species: Homo sapiens
Database: miEAA, miRTarBase mature

microRNAs (3):
hsa-let-7b-5p, hsa-miR-1307-3p, hsa-miR-320c
